Platelets
Mus musculus, PanglaoDB

Organ: Blood
Germ layer: Mesoderm

Canonical markers (122):
Ppdpf, Cd226, Arhgdib, Gpx1, Slc2a3, Rap1b, Mapk14, H2bc12, Alox12, Lyz2, Pdzk1ip1, Cd36, Scarb1, Cd84, Itgb3, Adgre5, F11r, Srgn, Myl9, Ptgs1, Il1a, Atp2a3, Lgals8, Cd109, Gp1ba, Selplg,
Thbs1, Tlr1, Ccr3, Sirt3, Cyp2u1, Itga2b, Ppbp, Prkar2b, Pdlim1, Tlr4, Ilk, Alox5ap, Itgb2, Ltbr, Spn, Plek, Fermt3, Ptgs2, Pecam1, Ptcra, Lrrc32, Mmrn1, Arhgap10, Cd40, F2r,
H3c10, Clec1b, Tnfsf14, Ccl5, Vegfa, Mpl, Esam, Wipf1, Bin2, Itga2, F13a1, Sh3bgrl2, P2ry12, Atp8a1, H2bc4, Tubb1, Treml2, Abca3, Agpat1, Ncoa4, Rgs18, Serpine1, Smox, Selp, Pf4,
Gp5, F5, Il33, Prex1, Cd40lg, Fhl1, Stx11, Slc17a9, Cxcl14, Ccr4, Angpt1, Nod2, Laptm5, Abcc4, F7, Palld, Cxcr4, Crlf2, Slc26a4, Cd69, Cd9, S100a9, Tlr6, Mfsd2b, Hfe,
Aldh2, Ost4, Adam10, Cd46, Bglap, Gng11, Prkcd, Gp1bb, Vwf, Grap2, Ackr3, Rasgrp2, Ctsa, Dab2, Gp9, Sparc, Cdkn2d, Nrgn, Treml1, Ccr1, Map3k7cl
